H2AFZ_T-cell acute lymphoblastic leukemia_hg19_1
Homo sapiens, Harmonizome dataset ENCODE Transcription Factor Binding Site Profiles

Set type: transcription factor binding site profile
Association: gene-transcription factor binding site profile associations by binding of transcription factor near transcription start site of gene in cell line
Measurement: transcription factor DNA-binding by ChIP-seq

Genes (2162):
CHRNA5, COX6A1, TRAPPC14, ARHGDIA, CIAO1, CHMP4C, ADK, AGK, BCL2L13, AHDC1, CAPS2, ADAT3, AKAP8, CBX4, CALCRL, CDK5R1, MICOS13, BACE1, ANAPC7, DNAI7, COMMD9, COL5A1, C11orf58, ATG5, ACACA,
CHCHD6, BIRC6, POLR1G, AGFG2, ARL5A, COG8, BUD31, ABCA12, ADORA2A, COG7, ALKBH8, CMTM7, AGRN, CCT8, ADGRF3, ABI1, CCNJ, BECN1, C19orf47, AOPEP, ASL, APOL2, CHCHD10, APIP, ACOT8,
CDKN2B-AS1, ANKRD17, VMA22, ARID4A, ARHGAP29, CDK13, COA7, C14orf119, ZFTA, CD82, C1QL4, CCDC138, C1orf174, BOD1L1, AQP5, ANKRD54, CCNYL1, SNHG32, CCDC148, ARPC1B, COL6A1, C12orf43, CMPK2, C1orf56, CDK1,
CLIP2, AATF, BMAL2, CASP8AP2, CHMP6, C11orf65, AGPS, CDCA8, ACO2, COPS5, AANAT, ARTN, CEP152, AMDHD1, CHD4, CNOT8, COMMD5, ADISSP, ALDH4A1, TWNK, CARF, ACADVL, BTBD1, C2CD2L, BTG1,
CPNE2, CCPG1, ARHGEF39, C1orf50, DNAAF19, MISO1, CGGBP1, CORO1C, CCDC159, COQ3, CEP95, AZIN2, CFDP1, SPRING1, ADAM10, BSDC1, CBR3, BCL7A, COMMD10, AP3M1, ARPC1A, AIMP1, ANKRD40, CDK6, CEP135,
CDKL1, ADAMTS10, ANLN, COA8, CD79A, WDCP, RUSF1, BBOF1, CLINT1, ARHGEF6, TLE5, UQCC6, CES4A, ANKFY1, XTBD1, C22orf23, CCNI, ARMC9, C12orf75, CKAP5, CCAR2, ANO8, ADAMTS6, FMC1, AMACR,
LINC02908, ATP1A3, CMC4, COIL, CD99P1, ARV1, CFAP53, CCDC14, COPB2, APOL6, ARMC5, CYBC1, C2orf42, ATRIP, BHLHE23, AKAP7, BLOC1S1-RDH5, ALPK1, ABCC10, CDH17, ATN1, AP1M1, COMMD1, CCNF, CD59,
LINC02694, CFAP206, CAMK1D, ASCC1, CDKL4, CDIPT, CERS2, MAIP1, ANGEL2, CRCP, BCKDHB, CBY1, COPB1, ASAH1, ABL2, CEP85, BBX, ARPC2, ACTN3, CAMKMT, ADAMTS17, CRNDE, ASB8, ADGRE2, CALR3,
CDK5RAP3, AP4B1, ARHGAP12, ARSG, AMPD2, ADIPOR1, COPG1, COMMD3-BMI1, BLK, CFAP276, CAMKK1, BLZF1, CCNK, BRDT, AURKB, ATP2A2, ACO1, CPEB3, BCL10, ABHD17C, CAPN15, CRK, CFAP263, CDADC1, CHAF1A,
ALDH18A1, FERRY3, BSCL2, CBX6, ANKRD33, APH1B, CAB39, BBS2, ANKRD46, CDC42SE1, CNOT10, ABCC8, ABHD14A-ACY1, HAPSTR1, BPGM, ACBD7, ACAP3, ARMC2, B4GALT4, ADCK2, ALG12, ALDH6A1, CDCA4, ALKBH2, ARID1A,
CCDC15, CCDC157, CES3, B4GALT7, APOH, CLTB, BBC3, BCDIN3D, BTBD6, CLK4, CA14, LINC03040, AKR1B1, C15orf40, CEP68, CDK2, ART4, APAF1, C1RL-AS1, ANKRD44, CENPF, CFH, ANKRD11, AP1AR, ANP32E,
CLBA1, COX18, ABCD1, CEP63, BRAP, CNOT3, ALG6, CCDC83, CCDC180, ATF4, C4orf36, CMTM8, C8orf82, APC, AOAH, CDH3, ANKRD36, C4orf46, BORA, ASTE1, CCS, ADNP, CRTC1, CCDC141, CEP57L1,
AP1G1, CD72, CLDN7, APLNR, CLDN12, BAGE5, ATAD3A, CHMP1B, COX4I1, ANAPC5, BORCS6, ATP5MC2, CFAP58, C17orf75, CARM1, ABL1, ADSS1, CLNS1A, BBS9, ADAM15, C2CD5, C1orf159, CHMP2A, AGO1, RLIG1,
BLVRB, CASP9, ADAMTS3, CLUHP3, CAD, ACOT13, CCDC28B, CC2D1A, CDC20, AK2, ABCD2, ACSF3, ASPHD1, CLEC16A, AGBL2, CNTLN, C16orf95, COPS2, CLN8, CD69, ATG13, BCL2L1, VPS35L, APOBEC3C, CACNA1S,
ARPC4, ADAT2, ABHD3, POU2AF3, ATF5, C9orf40, AGAP3, COL26A1, AGFG1, CCDC43, B3GALT4, CPNE7, ANAPC13, AFF3, AUTS2, EPCIP-AS1, CLPB, CCNL2, CEP72, CPEB2, ANXA7, CHEK1, BTBD8, ABCB10, ARL8B,
CCDC34, CORO7, CDC37, COQ4, CAMTA2, CCNC, COPG2, CATSPERE, ANKHD1-EIF4EBP3, INTS13, BAHD1, CLIP1, APTX, CLCN3, CEBPZ, CMTR1, RTL10, CCL28, BHLHE40, AP2A2, AMIGO1, CHURC1, ABHD5, ADH1B, CPLANE1,
CITED2, COQ6, CENPO, AP4E1, COX5A, CHPF, CABLES1, BMS1, CNOT1, CPED1, CNPPD1, CLMB, CAMSAP2, NDUFAF8, CHTF8, CARD16, AURKAIP1, BCL6B, CACYBP, MIX23, ATP5F1B, APOBEC3G, ANKRD33B, ATP5MC3, CIB2,
ADM, ATP11B, CISD2, AURKA, LINC03042, BSG, BCL2A1, ADD1, CD3E, AXIN2, UTP4, CCNT1, CFAP57, CREB1, CPA6, PEX39, CIRBP-AS1, CALCOCO1, BBS1, CRYBG1, ANKRD45, ANKRD42, CLCN2, CCDC28A, ATF2,
QNG1, C19orf44, ARRDC1, CD101, CFAP210, ATP5PB, C1QTNF9B, CLIC2, CEP126, CAHM, CHD3, ZNG1C, AP1G2, AAAS, ARHGAP30, CHRNA6, ASF1A, CARD11, BTRC, ANKRD24, BCAT2, BCL2, ATP5MJ, CDPF1, CCDC18,
ANKRD30BL, C3AR1, ATP7A, BOLA1, COLGALT1, CERT1, CNOT11, AIRIM, CCT2, CCNL1, CDC45, CENPA, BRME1, CDKN2AIP, B3GALNT2, ALYREF, ATE1, BCO1, ABCA17P, CD58, ATG12, ACBD6, ACTBL2, BRMS1L, BATF3,
COMMD4, CBLN3, CHRAC1, BTN2A2, BRD3, ACTL6A, CKAP2, CCDC102A, CLCF1, C18ORF21, CCDC71L, NOPCHAP1, AP1S1, CHMP1A, CLTC, CDC42EP3, CCDC32, CCNB1IP1, CFAP184, BMP1, BPHL, ARHGAP26, ARPC4-TTLL3, B4GALT5, ARID3B,
AEN, ANKRD50, CLEC11A, ARHGAP10, ASAP3, ANTXR2, ATIC, ATRX, ABHD15, CLTA, CDK2AP2, CFAP418, AAK1, CLPTM1, CDON, BRWD1, CALCOCO2, GATD3, BCAP29, C1orf122, CELF5, CD4, ADIPOR2, CCDC146, C8G,
APCDD1, CLVS2, CRTC3, CD151, ATP10D, BROX, ANXA6, CCDC149, BRPF3, AZI2, ACYP1, CHD8, DMAC2L, BLOC1S6, CD248, CLDN14, ATF7, AGBL3, ARID5A, COA6, CDCA7, CDK4, CD80, CMTM4, CKLF-CMTM1,
WASHC3, CD46, APBB1, BEST1, PZP2P, ARHGEF40, ATP5IF1, ALG13, ATP5PF, CD84, ATP5MG, ALG1, ASB6, APRT, COX8A, APOA1, ABHD18, AFF1, ACIN1, C6orf89, ALG8, CEACAM1, CHERP, ATP6V1B2, ACOX1,
AMZ2P1, CH25H, CDKN1B, CD1E, ANKRD20A5P, CCAR1, CPNE1, CEP44, AP4M1, LINC01621, DNAAF9, CLCN7, TEDC2, ATG2A, ACSL5, CCL8, CRELD2, ZNG1E, ACY3, CREM, MTNAP1, CDK11B, CASC3, BICD2, CIRBP,
CENPBD1P, ATG3, CLLU1, BMAL1, APOL4, AHCTF1, ASCL2, ANKRD37, ACTR1A, GPAT4, ATP6V0A2, C17orf100, CHST13, ADA, ANKS3, AK3, CRAT, CD63, ASCC3, C9orf43, CCDC78, EPOP, CAPRIN1, PALM2AKAP2, ATP11A,
AP1B1, CAMLG, CENPP, BMP8A, ATXN10, ACAD9, ATAD1, ARL6IP1, ANAPC10, CDC42SE2, CDCP1, AGAP2, CREB3L1, CDC37L1, ASPH, AHI1, ARID3A, BEX4, AUNIP, MIR1915HG, CANT1, INTS11, BRPF1, BTG3, CEP85L,
ANAPC15, CCT7, CLHC1, C20orf96, ACOT7, AGTPBP1, APEH, ATF7IP, CABP1, ATP6AP1, C16orf54, BMS1P4, CLK2, ASB7, ALG10B, BTF3, C3orf18, ARSK, COX16, ARHGAP25, B3GALT6, BRD9, ANTXR1, AGO4, CENPI,
C11ORF48, CPVL, ARRB2, AJM1, AMDHD2, CA11, ATG4B, GOLM2, ATP6V0B, CLN6, BCL2L14, SLIRP-OT1, BARD1, BORCS7-ASMT, BAG2, CACTIN, CAPNS1, CD320, CRLF3, ARMH3, ADAM19, CLK1, CCDC181, C8orf58, TMEM250,
ARHGEF38, ASH1L, COTL1, BTN3A1, COG2, CMC2, CDKL5, CAPRIN2, ABCD3, CLPTM1L, COL1A1, ALMS1, ATP1B3, CLLU1-AS1, CBL, CPPED1, CHD9, CRY1, AHSA2P, CENPT, CHIC1, C9orf50, CHCHD3, CBX7, CCDC59,
ADAM30, DIPK2A, COX7C, RMP64, APOL1, AGBL1, ATPAF2, CCDC9, ATRN, APLP1, ATP13A2, ASXL1, CORO1B, ARL2, ABCG4, ASB3, ATXN3, APOO, AP4S1, ACTR2, CIRSR, ATG16L1, CREB3L4, BIRC5, BICDL3P,
CCDC86, AZIN1, CDCA3, CLCA2, ARIH2, TMEM267, ATOH8, COLQ, ARID5B, BLVRA, CALR, BKGD, BLMH, NOCT, BTBD9, ATAD3B, CBX5, AIFM1, CBX3P2, CC2D2B, CPNE3, KICS2, BIRC2, CIMIP5, CMTR2,
CLEC4A, C22orf46P, CARS1, CETN3, CETN2, BABAM2, CDIN1, ARID2, CPSF6, CBX3, CGRRF1, CAPN7, CCNB2, CCND3, ACTA2, CHST14, BAP1, ARID4B, ANKS1A, CD274, BAX, GON7, BAZ2A, BFAR, NAXD,
BRIX1, CDK2AP1, CCT6A, BTBD10, ADSS2, ATP6V1E1, B9D1, CARNMT1, AGPAT3, SELENOH, ACER2, ABCC11, ATPAF1, BRD8, AKAP10, C2orf15, ALDH3B2, DNAAF8, APOA4, ANGPTL5, ACOX3, ARHGAP22, ACSS1, ATP2A3, BCR,
CBLB, TMEM268, CCDC82, CARD8, CATSPER2P1, AREL1, ANKRD12, AMZ2, CEP295, HPF1, AKR1A1, CCDC144BP, BID, ACY1, CCDC38, ATF6, BTG2, LINC02693, CCL27, C2orf78, AGA, COX6C, ARFGAP3, C14orf93, ATXN7,
C1orf52, BCHE, CRTAP, C20orf144, B3GNT2, CDR2L, CFAP61, CHRNB1, CROT, ARHGAP11A, ARMH1, ARHGAP42, CLASRP, COPS4, CDC42, AURKC, CASC2, DCPH1, ATP5MF-PTCD1, CHMP4B, CCR5, ANKS6, ARFRP1, APOLD1, YJU2B,
CCDC167, C19orf81, MOSMO, B9D2, ATL2, ANO6, ARSA, ABCF3, CDC25A, ACSL3, CEP112, CD83, BSPRY, CILP, COQ8A, ACBD4, CDK19, CDKL3, C2CD4C, ARL6IP6, FNDC11, CAMSAP1, BRIP1, CRLF2, C15orf62,
SPOUT1, CCT4, ABHD14B, COQ8B, CASQ2, KYAT3, ACTR3, CNIH3, CCDC74A, ATP5F1A, ARHGAP15, CD7, BEND5, CHST11, RIMOC1, CEP250, INTS15, CLEC2B, CDK5RAP2, ATP5F1D, AKAP8L, SAMTOR, ABTB2, CFAP36, ANKRD28,
ANKIB1, ATF1, C4orf33, CIT, CBLL1, ABRACL, ASB9, BSN, GRK2, CCNE2, CEBPG, ARCN1, C5orf22, ANO10, ATXN7L3, ARF1, CDK11A, ARFIP1, C1QL1, CASK, COX15, CD19, CD79B, ALAS1, BCL2L12,
AGTRAP, CD2BP2, CLOCK, AKAP1, ARHGEF3, COG6, CC2D1B, ARHGDIB, C18orf32, ALDH5A1, ACTR6, BORCS7, ANXA11, ACTG1, AFG3L1P, ABCA5, CERK, CENPE, COQ5, ALG3, AK7, CCR7, ACTR3C, AXIN1, AMN1,
SPMIP4, CALCB, CHPT1, COQ10A, C16orf46, CHKA, C1D, CLCN6, ATRNL1, ACAD11, ANKRD52, ADPRM, ARHGEF18, ALG11, FAM241A, ARL2-SNX15, RPP38-DT, CINP, CDK12, RIOX1, CALU, CDC20B, CHURC1-FNTB, CD48, CENPW,
ALKBH6, BCAS3, BTN3A3, BAK1, BET1L, APBA3, CCDC116, CMTM6, CNDP2, CCDC163, CCT6A3P, BRMS1, LINC02875, ACBD5, ACVR1, CAMK4, CEPT1, ARHGAP5, C9orf78, CCZ1B, CCDC87, CHCHD7, CHORDC1, CAMKK2, FIMP1,
CEP83, CR1, BUB1B, B4GALT6, COG1, CAPN5, BLOC1S3, ABHD10, CCNB1, ABCA7, CRKL, APOBEC3F, BMF, CREG1, BMPR2, COA5, CHRNA3, BAD, RBIS, BBS10, ARIH2OS, AQP4, ACVR2B, CLN5, CCDC117,
CPSF7, ACTMAP, COL6A4P1, AIP, LTAP1, COPS7B, CLGN, BRCA1, ASAP2, ATXN1L, BLOC1S2, ARMC1, TRIR, ANKRA2, ARHGAP4, CCDC77, CASKIN2, ABCD4, CCDC42, C16orf86, ACTR10, CCT6A2P, CD3G, CNOT4, ASIC2,
COMTD1, CD8A, CBARP, ARL6IP5, ADI1, ATG7, CDC34, ANKRD13C, NKAPD1, CIAPIN1, CCDC61, CORO1A, COPE, CCDC97, CELF1, C10orf88, AMMECR1L, CCDC66, CD81, ALS2, ARFGEF2, ATP6V0CP3, ANKFN1, COG4, CROCC,
COX7A2, ARFGAP1, CNST, CASP7, ATM, CPSF4, APOBR, CERS5, CDCA2, COX11, AP5M1, CEP76, ATP2B4, CHPF2, C21orf91, CHAC1, ARVCF, AIDA, ACTRT3, C3orf49, ACYP2, CEMP1, CES2, CASP6, ACTR3B,
CHD6, C18orf54, CHST7, CPT1A, ALOX5AP, ZNF22-AS1, ANAPC11, BCKDK, BPTF, ACTB, ARRB1, COL1A2, ATF3, ABR, CASP5, CD70, COBLL1, BTD, BCOR, ANGEL1, ACADSB, CA6, AGPAT5, ACTN1, AP1S2,
TMEM273, ATP5F1C, AOX2P, ANG, CENPK, ADAM17, CDKN2C, CASC15, CCDC71, CCDC136, ADCY4, COG5, CNOT6L, ATP6V1D, CDK5RAP1, CCT3, ADAMTS14, ATP5F1E, ATXN7L3B, ARL6IP4, CFL1P1, C4BPB, C1QTNF1, AFF4, COA4,
CDAN1, ATP6V1C1, ILRUN, ACAT1, ASF1B, APPL2, RAB5IF, ATRAID, CATSPER4, ATP5PO, APOM, CFAP410, CLDN2, COPS6, BCRP2, CARINH, BNC2, CMTM3, CREBZF, ACP6, AEBP2, C19orf48P, C2CD4B, CNPY4, BRI3BP,
BCL2L2, CCDC90B, CDK8, C12orf57, COL9A2, CHM, C2CD2, CARS2, C2orf69, ACD, ATAD2B, CENPS-CORT, CEP164, CARNS1, ACP1, ARL4D, BUD13, CEBPB, ACSS2, CREB3L2, APLP2, CALM2, CLIP4, ARL16, CENPV,
COQ10B, ATP7B, B3GALT5, BCL9, BAG3, CHMP7, AKAP12, DORIP1, CNP, ATXN7L1, AADACL2, ASB16-AS1, ATG14, CYREN, CDK10, APPL1, CEP290, BST1, ARRDC2, AARSD1, BIK, C11orf91, CBX1, C6orf120, COMMD7,
ACAP1, ASB9P1, CCM2, API5, APMAP, ODAD3, CDCA5, B3GNT1, CDC16, BCL11A, ABAT, CADM4, PGGHG, CD14, BST2, C17orf58, CCDC85C, CHD7, C2orf66, CKAP2L, CNOT7, CCT5, ADO, ABCB7, CD2AP,
BZW2, ALKBH7, BRF2, ARMH4, APOA5, COX10, BICDL1, AJUBA, ARHGAP5-AS1, ATP6V0A4, ASH2L, CDHR2, ALDH16A1, ANKRD10, ARMCX3, ABI3, CCDC124, ANAPC2, CCDC12, CBFA2T2, CCDC88B, ANKRD27, CKLF, C9orf163, CD55,
VPS50, FAAP24, C9orf85, CDK9, BAGE, TRMO, B3GLCT, CAGE1, AP3D1, AMD1, CCNG2, CLTCL1, C8orf33, ALG9, IFT38, CDKN2A, C22orf39, ARHGEF2, BBS7, ARL13B, ATF6B, CARHSP1, ADRB1, CBFB, CAND1,
CD52, ALOXE3, CNOT2, AMFR, CA13, C1orf220, METTL26, AMIGO3, BCKDHA, CCDC137, COX17, ARF6, C20orf203, CDK17, BAG4, ABCE1, BTN2A1, AAGAB, CDKAL1, CALM1, ARMCX5-GPRASP2, CGN, ARL5C, CAPZA2, ATP5MC1,
BBS4, ANKRD39, ACE, CNEP1R1, B3GALNT1, CKS1B, CD1B, CDK7, FIRRM, ATOX1, CHRNE, CHMP3, CACTIN-AS1, ANKRD34B, ARHGAP21, ATL3, AQR, CCT6B, AFMID, HROB, ARL3, CASP2, ARF5, MCUB, ASPSCR1,
NAXE, ALKBH4, BMPR1A, DMAC2, AP2S1, GET3, CLCC1, CHTOP, CASP8, CHMP4A, CDKN2D, ABCC5, BIN1, C12orf42, CCNG1, CIB1, CDC42BPG, MRNIP, CPSF3, ACSL1, COASY, CRISPLD2, BBIP1, CD3D, AKTIP,
BOLA3, BAZ2B, AAR2, CLSPN, CCDC102B, ABHD12, CDC14B, CIC, CIDECP1, LIAT1, CHCHD1, APH1A, ANKRD35, ODR4, AK8, ALDH9A1, APEX2, BRI3, CASD1, CHFR, BUB3, COX5B, CDH2, ATAD2, CABIN1,
RMC1, BAZ1B, B4GALT3, CCDC85B, COX7A2L, CHCHD2, ANKRD20A11P, AGL, CCNE1, CNKSR2, ARID1B, CEP70, BTAF1, CCDC186, ACTR8, CASP3, AP2M1, ANXA2P2, ATL1, C2orf68, CNTD1, CATSPERD, BTF3L4, ALDOA, ODAD2,
RTRAF, CD37, AP2A1, AP5Z1, CIMIP6, CLYBL, DRC12, APLF, ANAPC1, ACP2, ARPP19, ARFGEF1, NCBP3, BPNT1, CCNH, ACKR3, CDK5, ADAM9, CIPC, CHEK2P2, CCDC57, ABCB9, AZGP1P1, ANKRD13D, SPINDOC,
AHCYL2, CDC42EP4, APOOL, ABLIM2, CCDC92, C19orf25, BAIAP2, CERCAM, COG3, ADNP2, C11orf24, ARMCX5, AP2B1, ARHGAP18, CDS2, ATG4C, CCR8, ADH5, COCH, BAGE3, ARPC3, CFAP20, BICD1, AAMP, ATP6AP2,
CDC123, CKAP4, CRADD, ACSL4, CZIB, KYAT1, BLOC1S4, C1orf35, CFLAR, ARRDC1-AS1, CPD, ABHD6, CRTC2, BLOC1S5, ZNG1B, ATP5PD, ADAM22, ODAD1, AVPI1, CAB39L, CENPN, ATG16L2, BOLA3-DT, CREBBP, ATP1A1-AS1,
BDH2, CD44, C10orf95, ARHGAP31, ABTB1, C2CD3, ASXL2, CCDC88C, CCDC6, ACTR5, CPXCR1, ADGRA3, C1orf74, CHST12, CDC23, CATSPERG, CDC25C, ANKRD36B, ANKRD26, C1RL, CNN2, CALM3, AACS, AP5S1, BTBD7,
COQ9, CEP170, PCOTH, CCDC171, CMPK1, ALG10, ATP2A1, CLDND1, ABCA2, STMP1, FAM174C, ALOX12P2, CD164, CCNDBP1, C12orf60, BEND3, APBB3, AVL9, MTRES1, ANXA9, ATP6V0E1, DGLUCY, ABCF2, CACFD1, CORO2A,
ANP32B, C1orf198, ADRM1, COQ7, BSN-DT, AAMDC, CARD6, CCR3, ERG28, ABHD2, C22orf15, CDC5L, MIR646HG, ACTN4, CLASP1, CDKN3, CHAC2, CCDC47, CAST, CBX8, CHSY1, AP3S2, C11orf71, CHCHD4, CCDC134,
CDK18, ARG2, AMIGO2, CORO7-PAM16, SMIM29, CRABP2, APOF, ARF4, BIN3, AGGF1, BOP1, B2M, ADCK5, BLOC1S5-TXNDC5, ACTR1B, CAMK2N2, A4GALT, C1QTNF6, ATXN2, CATSPERB, ACSM3, CLSTN3, AUH, ARL8A, C5orf15,
CLUH, ASGR1, ABHD13, CKS2, CD247, C8orf44, COA3, AGPAT4, CDC73, ATXN7L2, ARHGEF1, CAMK2G, C3orf38, CENPB, ACAD8, CCDC106, ADGRB2, ARNT, ATP6V1G2, CNPY2, CENPH, C19orf12, CCSAP, ACSF2, C19orf53,
C1orf216, AKIRIN2, ADSL, CAMK2D, AMOTL2, CARD19, CISD1, AGO3, C5orf34, C8orf44-SGK3, AKT1S1, COMMD8, MIR3667HG, CHKB, BACE2, CANX, CFAP97, ATG2B, CNBP, ANKMY2, ALG14, AQP3, CREBRF, ARHGAP19-SLIT1, AP3B1,
ANXA1, CREG2, CA5BP1, CKMT2, C1GALT1, COQ2, CASP4, ARHGAP23, ABT1, ASPHD2, BCAT1, ANP32A, ATF7IP2, ATP6V1A, BRD7, AKT2, ABI2, CACNB1, BCL11B, BABAM1, CDC6, ATP8B3, CHMP2B, BMP4, CEP350,
AP3M2, BZW1, BCL2L2-PABPN1, TIMM29, ARHGAP1, BMP2K, CCP110, YJU2, CALHM2, CCZ1, COL8A2, CMAS, CEP120, FAAP100, BAZ1A, BCCIP, ASB1, CHRNB3, ARMC12, BCL7C, AIG1, CAMTA1, CACNA1C, ATP6V1G3, BIRC3,
BCORP1, CMIP, BYSL, ALG5, CPT2, CENPL, SHFL, CFLAR-AS1, BOD1, APOBEC2, ARAF, ATAD5, YWHAH-AS1, CEP55, ARHGEF17, ACER3, CLPX, CHST15, BRF1, BTN2A3P, COPS3, CFL1, BBS12, BCLAF1, ANKDD1A,
ARMCX6, AMOT, CFL2, ACADS, CCDC93, ALKBH1, CENPQ, CFAP119, AKIRIN1, CAP1, CPNE5, ACADM, SVBP, ANKRD31, AUP1, AFF2, BCAS2, CD109, ATP6V1G1, BRCC3, CEP97, CRBN, ARHGAP19, CISH, EMSY,
CCDC127, AKAP13, CDT1, CD2, CHD1L, CHUK, CHIC2, CNPY3, ARHGAP11B, AARS1, ADPRS, CD27, BAGE2, CCDC142, ARF3, CLPP, ANKRD16, ADAR, CORIN, AGO2, ATP5MF, CHD2, ATG4A, AHCY, ATG101,
AGPAT1, ATP6V1F, AKIP1, ATXN1, ABCC1, ALAD, AKT1, CDCA7L, B3GNT7, ASIC1, CCNO, ARL5B, ARPC5, CD47, BCS1L, CPAP, COX20, CAPG, ANKRD2, ARAP1, CHKB-CPT1B, CRACR2B, KNL1, C1R, BHLHE41,
CRELD1, COMMD2, CAAP1, ANXA4, ARL6, CDC42EP2, CEP192, CECR3, BACC1, CAPZA1, S1PR3, CENPM, CCDC68, CAPZB, BRK1, CDC7, ARMC8, APBB1IP, COX19, CLASP2, ARL1, CFAP52, ATG4D, CD24, BET1,
CCDC184, CLP1, CFAP77, BTBD19, ADCK1, QTGAL, SHLD1, ACBD3, AFTPH, COMMD3, B3GAT3, CLMN, ARK2N, BRWD1-AS1, CABLES2, BBS5, CCNA2, ACVR1B, ABCA3, ACAA1, AHSA1, CFAP68, CMSS1, ATP13A1, ARRDC3,
CAPN1, ANAPC4, BIN2, CCDC40, ACTG2, CEP89, ATP1A1, CEP162, CEP104, CDNF, CHN2, CR2, ARPC5L, ABHD17A, CDK16, ALKBH3, CMAHP, APOBEC3D, ATR, COPZ1, ARFIP2, C1orf21, ALKBH5, CERS6, SPACA9,
CNNM4, CCDC126, ADGRE5, CNTROB, CBX2, BTN3A2, ARMC7, BCAS4, AP3S1, C6orf52, ASPM, ANKRD6, BAG1, SLF1, CENPS, C9orf72, COPA, CRIP2, CHAF1B, ANKHD1, BCAP31, BCL7B, HIKESHI, ASPRV1, CCDC88A,
ALCAM, CENPU, ATP9B, CRACR2A, CCDC25, BLM, TEDC1, ACAP2, CRLS1, AVEN, ATP5ME, AXDND1, CDH24, BTBD3, ARIH1, CCSER2, CAPN10, CHLSN, ARSB, BRAF, BNIP1, ATMIN, AKAP9, C7orf25, CCDC51,
APOBEC3H, AIFM3, CCIN, CDV3, ADAT1, CHMP5, PIERCE1, ARHGAP33, AQP4-AS1, CHP1, CD99L2, ABHD17B, CORO6, AHR, ATP8A1, FSAF1, ABHD4, AKAP17A, CHAMP1, CDR2, CD1D, MACIR, CPTP, AARS2, BRAT1,
ACAD10, CEP78, NICOL1, ADGRE1, DRC2, CREB3, BATF, SGF29, AMER1, C1GALT1C1, ANXA2R, PRMT2IP, BNIP3L, CCDC24, TSLIG2, ARHGAP17, ANXA2, CDC40, BLOC1S1, CNOT6, BANF1, C15orf61, C2orf76, BNIP2, ATP6V0E2,
CBR4, MYG1, HDIP1, CCDC122, AFG3L2, BDP1, CISD3, ABCB8, VSIR, ATXN2L, COPS8, C11orf96, ABCA11P, MTRFR, MAPDA, ACLY, TMEM121B, CLEC10A, CCNT2, C1QBP, ANKH, BIVM, CLSTN1, REX1BD, ARMC10,
CREBL2, CLEC12A, BATF2, COPRS, AGBL5, CELSR2, ATP6V0D1, CPSF2, CDK3, AGPAT2, ARL14EP, CCNJL, CDC26, ADD3, CECR2, BAG5, CNNM2, ARFGAP2, ANKLE2, CCDC174, BANP, ARMC6, CHEK2, CNNM3, CSTPP1,
ADARB1, ARL2BP, AKR7A2, CNIH4, ATP6V0C, ASB13, BRWD3, CPS1, C11orf68, COX7B, CHST10, AK9, CFAP298, BTBD2, PHAF1, ZNG1A, CNN3, APEX1, BLCAP, ACAT2, CAT, COMT, CPEB4, APPBP2, BPIFC,
CA9, ANKRD49, AIMP2, CCDC22, ASCC2, TEX55, CEP57, AKAP5, CASP10, CEP19, C19orf73, COMMD6, CAND2, CEP41, CACUL1, CCDC39, C5orf24, CHN1, ABHD11, ALG2, AP1S3, C21orf58, CHTF18, CLN3, CCDC107,
BLNK, CEP131, BRCA2, C1orf53, CENATAC, CLIC4, CETN4P, C8orf76, CDC25B, CIZ1, ATP8B2, CDC27, AASDHPPT, ADPGK, CCDC121, ARL15, TOP6BL, COL27A1, AHCYL1, BDNF-AS, COPS7A, CRIPT, COX14, APOBEC3B, ANAPC16,
CELA1, ABHD14A, AASDH, ACOT2, PAXX, BMI1, ANKRD13A, CPSF1, COA1, BAGE4, ADGRA2, ATP6V1H
